Organism: Homo sapiens
Source: Enrichr library DisGeNET
Set type: genes associated with a disease
Resource: https://www.disgenet.org

Genes (27):
ACE2, AKT1, BGN, CACNA1C, CCL4, EGFR, FN1, FOXC1, GATA5, HEY2, IL6, KL, MAS1, MGP, NKX2-5, NOS3, NOTCH1, P2RY2, PLA2G7, POU1F1, REN, RUNX2, SLC20A1, SMAD6, SOX9,
SPP1, TGFB1

Set: Aortic valve disorder
